GOCC_MEMBRANE_PROTEIN_COMPLEX
Homo sapiens, MSigDB 2026.2.Hs, GO cellular component

membrane protein complex

Exact source: GO:0098796

Members (1306):
ABCA2, ABCB10, ABCB6, ABCB7, ABCB8, ABCC8, ABCC9, ABCD4, ABCG5, ABCG8, ABHD12, ABHD6, ACAD9, ACE2, ACKR1, ACVR1, ACVR1B, ACVR1C, ACVR2A, ACVR2B, ACVRL1, ADAM10, ADAM8, AFDN, AFG2B,
AFG3L2, AFTPH, AGK, AHNAK, AKAP6, AKAP9, AKTIP, ALCAM, ALG13, ALG14, AMFR, AMIGO1, ANK1, ANKFY1, ANO6, ANXA2, AP1B1, AP1G1, AP1G2, AP1M1, AP1M2, AP1S1, AP1S2, AP1S3, AP2A1,
AP2A2, AP2B1, AP2M1, AP2S1, AP3B1, AP3B2, AP3D1, AP3M1, AP3M2, AP3S1, AP3S2, AP4B1, AP4E1, AP4M1, AP4S1, AP5B1, AP5M1, AP5S1, AP5Z1, APBB1IP, APC, APC2, APH1A, APH1B, APOO,
APOOL, AQP1, ARCN1, ARL6, ARL6IP1, ASPH, ATG13, ATG14, ATP12A, ATP1A1, ATP1A2, ATP1A3, ATP1A4, ATP1B1, ATP1B2, ATP1B3, ATP1B4, ATP2A1, ATP2A2, ATP4B, ATP5F1A, ATP5F1B, ATP5F1C, ATP5F1D, ATP5F1E,
ATP5F1EP2, ATP5MC1, ATP5MC2, ATP5MC3, ATP5ME, ATP5MF, ATP5MG, ATP5MGL, ATP5MJ, ATP5MK, ATP5PB, ATP5PD, ATP5PF, ATP5PO, ATP6AP1, ATP6AP2, ATP6V0A1, ATP6V0A2, ATP6V0A4, ATP6V0B, ATP6V0C, ATP6V0D1, ATP6V0D2, ATP6V0E1, ATP6V0E2,
ATP6V1A, ATP6V1B1, ATP6V1B2, ATP6V1C1, ATP6V1C2, ATP6V1D, ATP6V1E1, ATP6V1E2, ATP6V1F, ATP6V1G1, ATP6V1G2, ATP6V1G3, ATP6V1H, B2M, BAIAP2L2, BAK1, BAX, BCL2, BCS1L, BECN1, BECN2, BEST1, BEST2, BET1, BET1L,
BIRC2, BMP2, BMPR1A, BMPR1B, BNIP1, BTBD8, BTLA, C5, C6, C7, C8A, C8B, C8G, C9, CACHD1, CACNA1A, CACNA1B, CACNA1C, CACNA1D, CACNA1E, CACNA1F, CACNA1G, CACNA1H, CACNA1I, CACNA1S,
CACNA2D1, CACNA2D2, CACNA2D3, CACNA2D4, CACNB1, CACNB2, CACNB3, CACNB4, CACNG1, CACNG2, CACNG3, CACNG4, CACNG5, CACNG6, CACNG7, CACNG8, CALCR, CALCRL, CALM1, CALM2, CALM3, CALR, CASP10, CASP3, CASP8,
CASQ2, CATSPER1, CATSPER2, CATSPER3, CATSPER4, CATSPERB, CATSPERD, CATSPERE, CATSPERG, CATSPERH, CATSPERQ, CATSPERT, CATSPERZ, CAV1, CAV2, CAV3, CBL, CCDC51, CD14, CD247, CD34, CD3D, CD3E, CD3G, CD4,
CD40, CD6, CD74, CD79A, CD79B, CD8A, CD8B, CDH1, CDH10, CDH11, CDH12, CDH13, CDH15, CDH17, CDH18, CDH19, CDH2, CDH20, CDH22, CDH23, CDH24, CDH26, CDH3, CDH4, CDH5,
CDH6, CDH7, CDH8, CDH9, CDHR3, CEACAM1, CFLAR, CHCHD10, CHCHD3, CHCHD6, CHMP1A, CHMP1B, CHMP2A, CHMP2B, CHMP3, CHMP4A, CHMP4B, CHMP4BP1, CHMP4C, CHMP5, CHMP6, CHMP7, CHP1, CHP2, CHRFAM7A,
CHRNA1, CHRNA10, CHRNA2, CHRNA3, CHRNA4, CHRNA5, CHRNA6, CHRNA7, CHRNA9, CHRNB1, CHRNB2, CHRNB3, CHRNB4, CHRND, CHRNE, CHRNG, CHUK, CIDEB, CLBA1, CLCN7, CLINT1, CLMN, CLTA, CLTB, CLTC,
CLTCL1, CLTRN, CMKLR1, CMKLR2, CNEP1R1, CNGA1, CNGA2, CNGA3, CNGA4, CNGB1, CNGB3, CNIH2, CNIH3, CNTFR, CNTNAP2, COA1, COL13A1, COL17A1, COL23A1, COL25A1, COPA, COPB1, COPB2, COPE, COPG1,
COPG2, COPZ1, COPZ2, CORO1C, COX4I1, COX4I2, COX5A, COX5B, COX6A1, COX6A2, COX6B1, COX6B2, COX6C, COX7A1, COX7A2, COX7A2L, COX7A2P2, COX7B, COX7B2, COX7C, COX8A, COX8C, COXFA4, CPLX1, CPLX2,
CPLX3, CPLX4, CPT1C, CRB1, CRB2, CRB3, CSF2, CSF2RA, CSF2RB, CTDNEP1, CTNNA1, CTNNA2, CTNNB1, CTNND1, CTTN, CXCL8, CXCR1, CXCR2, CYBA, CYBB, CYC1, DAD1, DAG1, DCD, DCHS1,
DCTN1, DDOST, DENND5A, DERL1, DIABLO, DIAPH3, DIPK2A, DLG1, DLG2, DLG4, DMD, DNAJC11, DNAJC15, DNAJC19, DOC2B, DPM2, DPP10, DPP6, DRD1, DRD2, DRP2, DTNA, DTNB, DUOX1, DUOX2,
DUOXA1, DUOXA2, ECSIT, EFCAB7, EFCAB9, EGFR, ELOVL6, EMC1, EMC10, EMC2, EMC3, EMC4, EMC6, EMC7, EMC8, EMC9, EMILIN1, ENTHD1, ENTR1, EPB42, EPN1, EPN2, EPN3, EPS15, EPS15L1,
EPS8, ERBB2, ERBB3, ERGIC2, ERGIC3, ERLEC1, ERN1, ERN2, EVC, EVC2, EXT1, EXT2, FADD, FAF1, FAF2, FAM8A1, FAS, FCER1G, FCGR3A, FECH, FIG4, FKBP1A, FKBP1B, FLNA, FLOT1,
FLOT2, FXYD1, FXYD2, FXYD3, FXYD4, FZD8, GABBR1, GABBR2, GABRA4, GABRB3, GABRG2, GFRA1, GJA1, GJA10, GJA3, GJA4, GJA5, GJA8, GJA9, GJB1, GJB2, GJB3, GJB4, GJB5, GJB6,
GJB7, GJC1, GJC2, GJC3, GJD2, GJD3, GJD4, GJE1, GLRA1, GLRA3, GLRB, GNA11, GNA12, GNA13, GNA14, GNA15, GNAI1, GNAI2, GNAI3, GNAL, GNAO1, GNAQ, GNAS, GNAT1, GNAT2,
GNAT3, GNAZ, GNB1, GNB2, GNB3, GNB4, GNB5, GNG10, GNG11, GNG12, GNG13, GNG14, GNG2, GNG3, GNG4, GNG5, GNG5B, GNG7, GNG8, GNGT1, GNGT2, GOSR1, GOSR2, GP1BA, GP1BB,
GP5, GP9, GPAA1, GPR156, GPR88, GRB2, GRIA1, GRIA2, GRIA3, GRIA4, GRID1, GRID2, GRIK1, GRIK2, GRIK3, GRIK4, GRIK5, GRIN1, GRIN2A, GRIN2B, GRIN2C, GRIN2D, GRIN3A, GRIN3B, GRM1,
GRPEL1, GRPEL2, GYPA, GYPB, HAS1, HAS2, HAS3, HCN1, HCN2, HCN3, HCN4, HERPUD1, HFE, HJV, HLA-A, HLA-B, HLA-C, HLA-DMA, HLA-DMB, HLA-DOA, HLA-DOB, HLA-DPA1, HLA-DPB1, HLA-DQA1, HLA-DQA2,
HLA-DQB1, HLA-DQB2, HLA-DRA, HLA-DRB1, HLA-DRB3, HLA-DRB4, HLA-DRB5, HLA-E, HLA-F, HLA-G, HM13, HMGB1, HOOK1, HOOK2, HOOK3, HSD17B12, HSPA2, HSPA9, HSPD1, HSPG2, HTR3A, HTR3B, HTR3C, HTR3D, HTR3E,
HTRA2, IFNL1, IFNLR1, IGF1, IGF1R, IGF2R, IGHE, IGHM, IKBKB, IL10RB, IL12A, IL12B, IL12RB1, IL12RB2, IL13, IL13RA1, IL18, IL18R1, IL18RAP, IL1A, IL1B, IL1R1, IL1R2, IL1RAP, IL2,
IL20, IL20RA, IL20RB, IL22RA1, IL23A, IL23R, IL27RA, IL2RA, IL2RB, IL2RG, IL3, IL3RA, IL4, IL4R, IL5, IL5RA, IL6, IL6R, IL6ST, IMMP1L, IMMP2L, IMMT, INHA, INS, INSIG1,
INSIG2, INSR, INSRR, IRAG2, IRS1, ITGA1, ITGA10, ITGA11, ITGA2, ITGA2B, ITGA3, ITGA4, ITGA5, ITGA6, ITGA7, ITGA8, ITGA9, ITGAD, ITGAE, ITGAL, ITGAM, ITGAV, ITGAX, ITGB1, ITGB2,
ITGB3, ITGB4, ITGB5, ITGB6, ITGB7, ITGB8, ITGBL1, JAK1, JAK2, JUP, KASH5, KCNA1, KCNA10, KCNA2, KCNA3, KCNA4, KCNA5, KCNA6, KCNA7, KCNAB1, KCNAB2, KCNAB3, KCNB1, KCNB2, KCNC1,
KCNC2, KCNC3, KCNC4, KCND1, KCND2, KCND3, KCNE1, KCNE2, KCNE3, KCNE4, KCNE5, KCNF1, KCNG1, KCNG2, KCNG3, KCNG4, KCNH1, KCNH2, KCNH4, KCNH5, KCNIP1, KCNIP2, KCNIP3, KCNIP4, KCNJ11,
KCNJ13, KCNJ14, KCNJ16, KCNJ2, KCNJ3, KCNJ4, KCNJ5, KCNJ6, KCNJ8, KCNJ9, KCNK1, KCNK4, KCNK6, KCNMA1, KCNMB1, KCNMB2, KCNMB3, KCNMB4, KCNN1, KCNN4, KCNQ1, KCNQ2, KCNQ3, KCNQ4, KCNQ5,
KCNS1, KCNS2, KCNS3, KCNV1, KCNV2, KHDRBS1, KLHL12, KRT19, KRTCAP2, LAMP2, LAMTOR1, LAMTOR2, LAMTOR3, LAMTOR4, LAMTOR5, LEPROT, LEPROTL1, LIFR, LILRA4, LIME1, LIN7A, LIN7B, LIN7C, LMAN1, LRP1,
LRP5, LRP6, LRRC26, LRRC38, LRRC52, LRRC55, LRRC8A, LRRC8B, LRRC8C, LRRC8D, LRRC8E, LY96, LYN, MAGEL2, MAGT1, MAP3K5, MARCHF6, MCFD2, MCU, MCUB, MEP1A, MEP1B, MFN1, MICOS10, MICOS13,
MICU1, MICU2, MICU3, MMGT1, MPC1L, MPC2, MPDZ, MPP7, MS4A2, MT-ATP6, MT-ATP8, MT-CO1, MT-CO2, MT-CO3, MT-CYB, MT-ND1, MT-ND2, MT-ND3, MT-ND4, MT-ND4L, MT-ND5, MT-ND6, MTCO2P12, MTX1, MTX2,
MTX3, MUL1, MVB12A, MVB12B, MYCBPAP, NALCN, NALF1, NAPA, NAPB, NCALD, NCF1, NCF1B, NCF1C, NCF2, NCF4, NCSTN, NDUFA1, NDUFA10, NDUFA11, NDUFA12, NDUFA13, NDUFA2, NDUFA3, NDUFA5, NDUFA6,
NDUFA7, NDUFA8, NDUFA9, NDUFAB1, NDUFAF1, NDUFAF2, NDUFB1, NDUFB10, NDUFB11, NDUFB2, NDUFB3, NDUFB4, NDUFB5, NDUFB6, NDUFB7, NDUFB8, NDUFB9, NDUFC1, NDUFC2, NDUFC2-KCTD14, NDUFS1, NDUFS2, NDUFS3, NDUFS4, NDUFS5,
NDUFS6, NDUFS7, NDUFS8, NDUFV1, NDUFV2, NDUFV3, NECAP1, NECAP2, NEO1, NHERF1, NOX1, NOX3, NOX4, NOX5, NOXA1, NOXO1, NPLOC4, NRBF2, NRN1, OLFM2, OLFM3, ORAI1, OS9, OSMR, OST4,
OSTC, OSTM1, PAM16, PDCD6, PDE4B, PDE4D, PDE6A, PDE6B, PDE6G, PDE6H, PDGFA, PDGFRA, PDIA3, PDSS1, PDSS2, PDZD11, PDZK1IP1, PEF1, PGM5, PHB1, PHB2, PICALM, PIGA, PIGC, PIGH,
PIGK, PIGP, PIGQ, PIGS, PIGT, PIGU, PIGY, PIK3C3, PIK3CA, PIK3CB, PIK3CD, PIK3CG, PIK3R1, PIK3R2, PIK3R3, PIK3R4, PIK3R5, PIK3R6, PIKFYVE, PKD1, PKD1L1, PKD1L3, PKD2, PKD2L1, PLEKHA7,
PLN, POMT1, POMT2, PPIF, PRKACA, PRKCA, PSEN1, PSEN2, PSENEN, PSG9, PTK2B, PTPA, PTPN6, RAB7A, RAC1, RAC2, RAC3, RAMP1, RAMP2, RAMP3, RARRES2, RB1CC1, RET, RHAG, RHCE,
RIPK1, RNASEK, RNF125, RNF139, RNF31, ROMO1, RP9, RPN1, RPN2, RYR1, RYR2, RYR3, S100A10, S100A9, SACM1L, SAMM50, SAR1A, SAR1B, SCAP, SCLT1, SCN10A, SCN11A, SCN1A, SCN1B, SCN2A,
SCN2B, SCN3A, SCN3B, SCN4A, SCN4B, SCN5A, SCN7A, SCN8A, SCN9A, SCNN1A, SCNN1B, SCNN1D, SCNN1G, SCYL1, SDCBP, SDHA, SDHB, SDHC, SDHD, SEC11A, SEC11B, SEC11C, SEC13, SEC23A, SEC23B,
SEC24A, SEC24B, SEC24C, SEC24D, SEC31A, SEC31B, SEC61A1, SEC61A2, SEC61B, SEC61G, SEC63, SEL1L, SELENOS, SESTD1, SGCA, SGCB, SGCD, SGCE, SGCG, SGCZ, SGIP1, SHC1, SHISA6, SHISA8, SHISA9,
SKAP1, SLC18A3, SLC1A2, SLC1A3, SLC1A6, SLC25A31, SLC25A4, SLC25A5, SLC25A6, SLC30A1, SLC30A10, SLC30A2, SLC30A3, SLC30A4, SLC30A5, SLC30A6, SLC30A7, SLC30A8, SLC38A9, SLC3A1, SLC3A2, SLC4A1, SLC5A2, SLC6A19, SLC6A3,
SLC7A10, SLC7A11, SLC7A5, SLC7A6, SLC7A7, SLC7A8, SLC7A9, SLC9A1, SLC9A3, SMDT1, SNAP23, SNAP25, SNAP29, SNAP47, SNF8, SNTA1, SNTB1, SNTB2, SNTG1, SNTG2, SNX1, SNX2, SNX27, SNX3, SNX32,
SNX4, SNX5, SNX6, SNX8, SORBS1, SPAAR, SPAG4, SPCS1, SPCS2, SPCS3, SPG7, SREBF1, SREBF2, SRP9, SRPRA, SRPRB, SSPN, SSR1, SSR2, SSR3, SSR4, STAC3, STING1, STON1, STON2,
STT3A, STT3B, STX10, STX11, STX12, STX16, STX17, STX18, STX19, STX1A, STX1B, STX2, STX3, STX4, STX5, STX6, STX7, STX8, STXBP5, SUN1, SUN2, SUN3, SUN5, SYK, SYN2,
SYNE1, SYNE2, SYNE3, SYNE4, SYNJ1, SYNRG, SYT1, SYVN1, TAP1, TAP2, TAPBP, TAPBPL, TAS1R2, TAS1R3, TBC1D5, TCIRG1, TESC, TF, TFR2, TFRC, TGFB1, TGFB3, TGFBR1, TGFBR2, TGFBR3,
TIMM10, TIMM10B, TIMM17A, TIMM17B, TIMM21, TIMM22, TIMM23, TIMM23B, TIMM29, TIMM44, TIMM50, TIMM9, TLR1, TLR2, TLR4, TLR6, TMED10, TMED3, TMED7, TMEM126B, TMEM186, TMEM258, TMEM50A, TMEM50B, TNFRSF14,
TNK2, TOMM20, TOMM20L, TOMM22, TOMM40, TOMM40L, TOMM5, TOMM6, TOMM7, TOMM70, TRABD, TRAC, TRADD, TRAF2, TRAF3, TRAF5, TRAF6, TRAT1, TRAV27, TRBC1, TRBC2, TRBV19, TRDC, TREX1, TRGC1,
TRGC2, TRIL, TRIM27, TRPC1, TRPC3, TRPC4, TRPC5, TRPC6, TRPC7, TRPM4, TRPV5, TRPV6, TSG101, TSNARE1, TSPAN33, TUSC3, TYK2, UBAP1, UBAP1L, UBE2J1, UBXN1, UBXN7, UEVLD, UFD1, UGT3A1,
UGT3A2, ULK1, UNC79, UNC80, UQCR10, UQCR11, UQCRB, UQCRC1, UQCRC2, UQCRFS1, UQCRFS1P1, UQCRH, UQCRHL, UQCRQ, USE1, UTRN, UVRAG, VAC14, VAMP1, VAMP2, VAMP3, VAMP4, VAMP7, VAMP8, VCAM1,
VCP, VDAC1, VMA12, VMA22, VPS11, VPS16, VPS18, VPS25, VPS26A, VPS26B, VPS28, VPS29, VPS33A, VPS33B, VPS35, VPS36, VPS37A, VPS37B, VPS37C, VPS37D, VPS39, VPS41, VTI1A, VTI1B, VTN,
VWC2, VWC2L, WNT3A, YKT6, ZACN, ZAP70
